Organism: Homo sapiens
Source: Harmonizome dataset GAD Gene-Disease Associations
Set type: disease
Association: gene-disease associations curated from genetic association studies
Measurement: genetic association by data aggregation from genome-wide association and other genetic association studies

Genes (13):
MTHFR, SLC6A4, TP53, TPH2, NGB, HTR1A, DRD2, APOE, BCL2, ANKK1, BDNF, HTR2A, COMT

Gene set: brain injuries
